Organism: Homo sapiens
Source: TFLink, small- and large-scale evidence

Targets (1070):
ABCF2, ABCG2, ABHD10, ABHD16A, ACAT1, ACAT2, ACLY, ACOT13, ACOX3, ACP1, ACP6, ACSL1, ACTR2, ACTR8, ADAP1, ADAT1, ADGRE5, ADGRF3, ADHFE1, ADNP, ADPGK, ADRM1, ADSL, AFF1, AGPAT5,
AHI1, AIMP1, AIMP2, AIRIM, AKTIP, ALAD, ALDH18A1, ALDH1A2, ALDH3A1, ALDH3A2, ALG10, ALG10B, ALKBH2, ANAPC16, ANKRA2, ANKRD17, ANKRD24, ANKRD26, ANKS1A, ANLN, ANO6, AP1G1, AP1M1, AP3D1, AP5Z1,
APAF1, APTX, ARAP1, AREL1, ARFIP2, ARL1, ARL6, ARL6IP6, ARMC5, ARV1, ASAH2B, ASCC1, ASDURF, ASMTL, ASNSD1, ASXL1, ATAD3A, ATG101, ATG14, ATG16L1, ATG4B, ATG5, ATP13A4, ATP5MG, ATP6V0E1,
ATP9B, ATRIP, B3GALNT2, BBS4, BCKDHB, BCL2, BCL2L2, BDP1, BECN1, BET1, BLOC1S4, BNIP2, BOD1, BOD1L1, BOLA1, BRCA2, BRMS1, BTBD19, C12orf76, C1D, C1orf21, C1orf226, C1orf74, C4orf36, C9orf78,
CAAP1, CACTIN, CACUL1, CALU, CANX, CAPZA1, CAPZA2, CARD8, CARS2, CASP9, CATSPERD, CBX1, CCAR2, CCDC12, CCDC127, CCDC15, CCDC150, CCDC163, CCDC174, CCDC191, CCDC59, CCDC7, CCDC86, CCDC90B, CCND1,
CCND2, CCNH, CCNI, CCNT1, CCNT2, CCT2, CCT4, CCT6B, CCT7, CD320, CD55, CD72, CDC7, CDC73, CDCA2, CDCA8, CDK11A, CDK11B, CDK13, CDK2AP2, CDK5RAP1, CDK8, CDKL3, CDKN2C, CDKN2D,
CDON, CEBPZ, CEMP1, CENPH, CENPO, CENPQ, CENPT, CENPW, CEP20, CEP44, CEP57L1, CERS5, CFAP206, CFAP410, CFAP68, CFAP69, CFDP1, CHCHD3, CHD1, CHLSN, CHMP4B, CHMP7, CHORDC1, CHP1, CIAO2A,
CIC, CISD1, CKLF, CKLF-CMTM1, CKS1B, CLDN12, CLN3, CLP1, CLRN3, CMTR1, CNOT1, CNTD1, COA3, COMMD1, COP1, COPA, COPS8, COQ4, COQ6, COX17, COX19, COX20, COX7C, CPAP, CPNE1,
CPSF4, CREB3L4, CRIPT, CRYZL1, CTDP1, CTNNBL1, CTTN, CTTNBP2NL, CWC25, CXXC1, CYP4F12, CYSRT1, DAB1, DAP3, DCAF1, DCAKD, DCTPP1, DCUN1D4, DDX39B, DDX55, DDX6, DENND6B, DENR, DERL2, DHDDS,
DHRS1, DHX29, DIAPH1, DMAP1, DMRT2, DMXL2, DNAH2, DNAH6, DNAJB11, DNAJB12, DNAJC14, DNAJC16, DNAJC24, DPH3, DRC10, DRC3, DSE, DST, DSTYK, DTX3L, DUS2, DUT, DXO, DYM, DYNC2I1,
DYNLT4, DZANK1, E2F6, ECSIT, EDEM2, EEF1A1, EEF1AKMT1, EEF1AKMT3, EFNA1, EHD1, EHHADH, EID2B, EIF1AY, EIF2B1, EIF2S2, EIF3B, EIF3F, EIF3M, EMC3, EMC4, EMC7, EMG1, ENDOV, ENO1, ENPP3,
ENSA, EPAS1, EPS8, ERCC2, ERCC3, ERCC8, ERG28, ERI2, ERLIN2, ESF1, ESPL1, ETF1, EXD1, EXOSC9, F2RL1, FAAP100, FADD, FAF1, FAF2, FAM13A, FAM220A, FAM222B, FAM228B, FAM24B, FANCD2,
FANCL, FASTKD4, FAU, FBXL18, FBXL9P, FBXO38, FBXO4, FBXO8, FBXW7, FBXW9, FCF1, FCSK, FDXACB1, FDXR, FIGNL1, FLAD1, FLOT1, FNIP1, FRS2, FTSJ3, FUZ, FXR2, FZD1, G3BP2, GAK,
GAS2L3, GATC, GBF1, GCC1, GFM1, GFM2, GGCX, GINS1, GLOD4, GLRX5, GNAI3, GNS, GOLGA1, GORASP2, GOSR2, GPALPP1, GPAM, GPATCH4, GPATCH8, GPKOW, GPN2, GPR107, GPRC5C, GSK3B, GTF2E1,
GTF2H1, GTF2H3, GTPBP10, GUCD1, GYS1, GZF1, H4C1, HARS1, HARS2, HAUS2, HAUS5, HAX1, HDAC6, HDGF, HDLBP, HEMK2, HEXIM2, HIGD2B, HIRIP3, HMBOX1, HMGCR, HNRNPL, HOMER1, HP1BP3, HPS5,
HS3ST3B1, HSD17B4, HSPA13, HSPB6, HSPD1, HSPE1, HSPE1-MOB4, HUWE1, HYCC1, IARS1, ID2, IDH3B, IER3, IFNAR1, IFRD1, IFRD2, IFT122, IFT172, IFT20, IFT27, IFT70A, IGSF9, IK, IKBIP, ILF2,
ING1, ING4, INO80E, INTS9, IPO11, IQCN, IRAK1BP1, IRF3, IRGQ, ISG20L2, IST1, ISY1, ITPA, ITSN1, KATNBL1, KBTBD4, KCNK5, KCTD16, KCTD2, KCTD9, KDM4B, KHSRP, KIAA0319L, KIAA0825, KIF2A,
KIF3A, KIF9, KIFBP, KITLG, KLC4, KLHDC4, KLHL18, KLHL28, KLHL7, KNL1, KPTN, KRABD2, LAMTOR5, LARP1, LATS1, LDHA, LGALSL, LGR5, LMNB1, LNPEP, LONP1, LRRC1, LRRC23, LRRC27, LRRC40,
LRRC57, LRRC59, LSM5, LTN1, LTO1, LTV1, LUC7L2, LYL1, MAGOH, MAGOHB, MAIP1, MALSU1, MAN1B1, MAN2A1, MAN2C1, MAP2K3, MAP3K11, MAP3K13, MAP3K5, MAP4, MAPKAP1, MARCHF3, MATCAP2, MBD4, MCM6,
MCRIP2, MEAK7, MED18, MED23, MED27, MED4, MEST, MET, METTL1, METTL14, METTL25, METTL25B, METTL26, METTL3, METTL4, MFN2, MGST2, MICAL3, MIF, MIS12, MIS18A, MKS1, MLH3, MMACHC, MMADHC,
MMUT, MOCS2, MOK, MORF4L2, MORN4, MRM3, MROH7, MRPL19, MRPL2, MRPL24, MRPL32, MRPL36, MRPL38, MRPL45, MRPL49, MRPS17, MRPS21, MRPS27, MRPS34, MRPS9, MRTFA, MSRB1, MTFR2, MTG1, MTG2,
MTHFS, MTHFSD, MTIF2, MTMR11, MTNAP1, MTREX, MVK, MYC, MYO10, MYO15B, MYPOP, MZT2B, N4BP2L2, NACA, NAE1, NAGA, NAGK, NAPB, NARS1, NAT10, NBAS, NBPF3, NCAM1, NCDN, NCSTN,
NDC80, NDOR1, NDUFA12, NDUFA2, NDUFA7, NDUFAF5, NDUFAF7, NDUFC2, NDUFC2-KCTD14, NDUFS3, NDUFV1, NEDD4L, NEK9, NELFE, NEURL4, NFKBIB, NFX1, NGDN, NIPA1, NKIRAS1, NKTR, NMT1, NOB1, NOL10, NOL7,
NOP56, NOP9, NPDC1, NPM1, NPRL3, NR4A1, NRDC, NRIP1, NSA2, NSMCE3, NSUN2, NSUN4, NTAN1, NUBP2, NUBPL, NUDT22, NUFIP1, NUP153, NUP155, NUP214, NUP42, NXF1, NXT1, OMA1, OPA1,
OTUD6B, OXNAD1, PAAT, PABIR3, PABPN1, PACRGL, PAIP1, PANK2, PARP12, PARP2, PARP9, PARS2, PATL1, PCBP1, PCCB, PCLAF, PCNA, PCNX3, PDCD2L, PDCD6IP, PDCD7, PDE4D, PDSS2, PDXDC1, PET100,
PEX12, PFAS, PGBD4, PGS1, PHB1, PHB2, PHF12, PHF20L1, PHLDA1, PICK1, PIGB, PIGBOS1, PIGF, PIGG, PIGO, PIH1D1, PIMREG, PINX1, PIPOX, PKIB, PKNOX1, PLEKHJ1, PMS2, PNISR, PNLIPRP1,
POGLUT1, POLD3, POLG, POLR2I, POLR3F, POM121, POP4, PPAN, PPIL4, PPM1A, PPP1R12B, PPP2R5B, PPP4R3B, PRCC, PRH1, PRKAR1A, PRKCI, PRKRIP1, PRMT3, PROCR, PROSER3, PRPF40A, PRPF6, PRPH, PRR4,
PSMA2, PSMB7, PSMB9, PSMC5, PSMD8, PSME3, PSMF1, PSTK, PTCD1, PTPN11, PTPN21, PTPRO, PTRH1, PTRHD1, PUM3, PURA, PUS1, PYCR2, QTRT2, RAB11A, RAB11FIP3, RAB14, RAB1B, RAB27A, RAB5IF,
RABGAP1L, RABL3, RAD18, RAD23A, RAD23B, RALBP1, RALGAPA2, RANBP1, RANBP3, RANGAP1, RAPGEF6, RAVER1, RBBP5, RBM12, RBM25, RBM42, RBM6, RC3H1, RECQL5, REEP4, REN, RESF1, REXO4, REXO5, RFT1,
RFX2, RHBDD1, RHOA, RLF, RLIG1, RMDN3, RNASE11, RNF141, RNF216, RNF38, RNPS1, ROPN1L, RPA2, RPL13, RPL15, RPL21, RPL23, RPL24, RPL28, RPL5, RPN1, RPS15A, RPS18, RPS28, RPS29,
RPS3, RPS6, RPS6KA1, RPS6KB1, RPS6KB2, RPS8, RPSA, RRP15, RSBN1, RSU1, RTCA, RUVBL2, RXRB, S100A16, SAAL1, SAC3D1, SAFB, SAFB2, SAMD4B, SAP18, SAP30BP, SCAF1, SCFD1, SCO2, SDCBP2,
SDHA, SEC11C, SEC23B, SEC24D, SEC61A1, SEC62, SECISBP2, SELENOI, SEMA4B, SEPTIN2, SERINC1, SESN1, SETDB1, SF3A2, SF3B5, SFN, SFSWAP, SGSM2, SH3RF2, SH3YL1, SHC1, SHPRH, SIRT2, SIRT6, SIX5,
SKIC2, SKIC8, SLC11A2, SLC25A16, SLC25A3, SLC25A37, SLC25A44, SLC25A48, SLC25A53, SLC26A2, SLC27A5, SLC35A1, SLC38A2, SLC39A1, SLC39A7, SLC4A1AP, SLC52A3, SLC9A6, SLCO4A1, SLF1, SLPI, SMARCA4, SMG5, SMG8, SMG9,
SMPD4, SNAP23, SNAPC5, SNF8, SNRPB2, SNRPD3, SNX1, SNX8, SOD2, SOX7, SPAST, SPATA2, SPATA7, SPATS2, SPEF1, SPG11, SPINT1, SPOUT1, SPRY1, SPSB3, SPTLC1, SRA1, SRD5A1, SRGAP3, SRI,
SRP68, SRRM5, SRSF11, SRSF5, SRSF6, SRSF9, SSB, ST13, ST7L, STARD10, STAT1, STAT3, STEAP2, STEEP1, STK32C, STK40, STXBP3, STYK1, SUPT16H, SUPT3H, SUPT7L, SYAP1, SYNGR4, SYT8, TAF11,
TAF12, TAF13, TAP1, TARS2, TAS2R14, TBC1D19, TBCB, TBCCD1, TBCK, TBL3, TCAIM, TCF25, TDG, TDP2, TEDC1, TFIP11, THAP11, THAP4, THAP7, THEM4, THRAP3, THUMPD1, THUMPD3, TIMM10B, TIMM44,
TIPARP, TK2, TLDC2, TLL2, TM4SF1, TM4SF4, TM9SF2, TM9SF4, TMED10, TMEM106B, TMEM11, TMEM115, TMEM126A, TMEM131, TMEM143, TMEM14A, TMEM170A, TMEM175, TMEM203, TMEM208, TMEM214, TMEM216, TMEM222, TMEM230, TMEM39A,
TMEM52, TMEM79, TMUB1, TNFAIP1, TNFSF10, TNPO1, TNPO2, TOGARAM1, TOM1, TOM1L2, TOMM22, TOP1, TP53BP1, TPCN1, TRAF4, TRAM1, TRAPPC14, TREX1, TRIAP1, TRIB1, TRIM47, TRIP4, TRMT10C, TRMT2A, TRMT61B,
TRPT1, TRUB2, TSEN2, TSLIG2, TSLIG3A, TSN, TSPYL1, TSR1, TST, TTC1, TTC13, TTC14, TTC16, TTLL5, TUBB, TUBD1, TUBGCP3, TUBGCP6, TXLNA, TXLNG, TYK2, TYW5, UBAP1, UBE2B, UBE2C,
UBE2D3, UBE2I, UBE4A, UBN2, UBXN4, UGP2, UPP1, UQCC4, UQCC6, UQCR11, UQCRC1, UQCRC2, USP20, USP38, USP48, UTP15, UTP25, UXT, VAMP8, VAPA, VCF1, VCPKMT, VPS18, VPS35L, VPS51,
VPS52, VRK2, VTI1A, VTI1B, WARS2, WASF2, WDR18, WDR35, WDR37, WDR5B, WDR74, WDR75, WDR89, WHR1, WSB2, XAB2, XPC, XPNPEP3, XPO1, XRCC1, YIPF5, YJU2B, YTHDF3, YWHAQ, YY1AP1,
ZAR1L, ZC3H15, ZCCHC9, ZDHHC12, ZDHHC6, ZFAND2A, ZFAND3, ZFYVE26, ZMPSTE24, ZNF106, ZNF133, ZNF14, ZNF169, ZNF174, ZNF184, ZNF200, ZNF217, ZNF23, ZNF26, ZNF3, ZNF302, ZNF317, ZNF324, ZNF425, ZNF426,
ZNF444, ZNF497, ZNF576, ZNF580, ZNF581, ZNF584, ZNF589, ZNF614, ZNF692, ZNF721, ZNF79, ZNF805, ZNF821, ZNF830, ZNF846, ZNHIT2, ZNHIT6, ZNRD2, ZSCAN32, ZSCAN5A

Transcription factor: HOXA1 (homeobox A1)
